Early-onset familial hypoaldosteronism
Homo sapiens, Orphanet rare diseases and associated genes

A rare type of familial hypoaldosteronism characterized by early infantile onset of vomiting, diarrhea, severe dehydration, and failure to thrive. Analysis of plasma electrolytes shows hyponatremia, hyperkalemia, and acidosis. Plasma renin activity is elevated, and aldosterone levels are low.

Identifier: ORPHA:556030
Parent terms: is a Familial hypoaldosteronism

Associated genes (1):
- CYP11B2 (cytochrome P450 family 11 subfamily B member 2): disease-causing germline mutation(s), PMID:22801770
